SNRPB (Homo sapiens): relations recorded in curated interaction databases

SNRPB interacts with AAR2 (BioGRID) [PMID 33961781, 35271311]; ACIN1 (BioGRID) [PMID 35271311]; ACLY (BioGRID) [PMID 35831314]; ADAR (BioGRID) [PMID 18362360, 35271311]; AIRE (BioGRID) [PMID 20085707]; AKAP7 (BioGRID) [PMID 33961781]; AKAP8 (BioGRID) [PMID 35271311]; AKAP9 (IntAct/BioGRID) [PMID 32296183]; ALYREF (BioGRID) [PMID 35271311]; ANLN (BioGRID) [PMID 31586073]; API5 (BioGRID) [PMID 35271311]; AQR (IntAct/BioGRID) [PMID 28502770, 33961781, 35271311]; ARIH2 (BioGRID) [PMID 31253590]; ARL6IP4 (BioGRID) [PMID 35271311]; ARMC7 (IntAct) [PMID 33509932]; ASCC2 (IntAct/BioGRID/HPRD) [PMID 16169070]; ATF1 (BioGRID) [PMID 29884807]; ATXN1 (IntAct) [PMID 32814053]; BAG4 (IntAct/BioGRID) [PMID 32296183, 34133714]; BANP (IntAct/BioGRID) [PMID 25416956, 32296183, 33961781]; BAP1 (BioGRID) [PMID 35446349]; BARD1 (BioGRID) [PMID 22990118]; BCAS2 (IntAct/BioGRID) [PMID 28502770, 35271311]; BCLAF1 (BioGRID) [PMID 35271311]; BECN1 (IntAct) [PMID 32814053].
SNRPB interacts with BIRC3 (BioGRID) [PMID 30948266]; BMI1 (IntAct/BioGRID) [PMID 34316702]; BRD4 (BioGRID) [PMID 31239290]; BUD13 (IntAct) [PMID 33509932]; BUD31 (IntAct) [PMID 28502770]; C10orf55 (IntAct/BioGRID) [PMID 32296183]; C16orf46 (IntAct/BioGRID) [PMID 30021884]; CAAP1 (BioGRID) [PMID 35271311]; CACYBP (BioGRID) [PMID 29806702]; CALCOCO2 (IntAct/BioGRID) [PMID 25416956]; CAND1 (IntAct/BioGRID) [PMID 21145461]; CASC3 (IntAct) [PMID 28502770]; CCAR1 (BioGRID) [PMID 35271311]; CCDC12 (BioGRID) [PMID 35271311]; CCDC97 (BioGRID) [PMID 33961781]; CD2BP2 (IntAct/BioGRID/HPRD) [PMID 15105431, 16000308, 22939629, 25416956, 28514442, 28561026 and 5 more]; CD81 (BioGRID) [PMID 23463506]; CDC40 (IntAct/BioGRID) [PMID 28502770, 33961781, 35271311]; CDC5L (IntAct/BioGRID) [PMID 28502770, 33509932, 35271311]; CDC73 (BioGRID) [PMID 35271311]; CDKN2A (IntAct/BioGRID) [PMID 17955473]; CEP55 (IntAct/BioGRID) [PMID 25416956]; CHD3 (BioGRID) [PMID 28977666]; CHEK1 (BioGRID) [PMID 34768043]; CHERP (BioGRID/HPRD) [PMID 12234937, 33961781, 35831314].
SNRPB interacts with CHMP4B (BioGRID) [PMID 31586073]; CHMP4C (BioGRID) [PMID 31586073]; CHTOP (BioGRID) [PMID 35271311]; CIC (BioGRID) [PMID 29844126]; CIT (BioGRID) [PMID 31586073]; CLEC16A (BioGRID) [PMID 36538041]; CLNS1A (IntAct/BioGRID/HPRD) [PMID 11713266, 11747828, 18984161, 22365833, 32296183, 33961781 and 2 more]; CMTR2 (BioGRID) [PMID 33961781, 35271311]; COA7 (IntAct/BioGRID) [PMID 32296183]; COG6 (IntAct/BioGRID) [PMID 32296183]; COIL (IntAct/DIP/BioGRID/HPRD) [PMID 11641277, 21070772, 21072240, 35271311]; COPRS (BioGRID) [PMID 33961781, 35271311]; COPS5 (IntAct/BioGRID) [PMID 21145461]; CPSF1 (BioGRID) [PMID 35271311]; CPSF6 (BioGRID) [PMID 35271311]; CPSF7 (BioGRID) [PMID 35271311]; CRBN (BioGRID) [PMID 26990986]; CREM (IntAct/BioGRID) [PMID 32296183]; CRIPT (IntAct) [PMID 33509932]; CRLF3 (IntAct) [PMID 32814053]; CRNKL1 (IntAct/BioGRID) [PMID 28502770, 33509932, 33961781, 35271311]; CSTF1 (BioGRID) [PMID 33961781]; CSTF2 (BioGRID) [PMID 35271311]; CTNNBL1 (BioGRID) [PMID 35271311]; CTR9 (BioGRID) [PMID 35271311].
SNRPB interacts with CUL1 (IntAct/BioGRID) [PMID 21145461]; CUL2 (IntAct/BioGRID) [PMID 21145461]; CUL3 (IntAct/BioGRID) [PMID 21145461, 35563538]; CUL4A (IntAct/BioGRID) [PMID 21145461]; CUL4B (IntAct/BioGRID) [PMID 21145461, 28225217]; CUL5 (IntAct/BioGRID) [PMID 21145461]; CUL7 (BioGRID) [PMID 24711643]; CWC15 (IntAct/BioGRID) [PMID 28502770, 33509932, 35271311]; CWC22 (IntAct) [PMID 28502770, 33509932]; CWC27 (IntAct) [PMID 33509932]; CWF19L1 (BioGRID) [PMID 35271311]; CWF19L2 (BioGRID) [PMID 33961781]; CYSRT1 (IntAct/BioGRID) [PMID 32296183]; DAB1 (IntAct/BioGRID) [PMID 25416956]; DCUN1D1 (IntAct/BioGRID) [PMID 21145461]; DDRGK1 (BioGRID) [PMID 32807901]; DDX17 (BioGRID) [PMID 35271311]; DDX20 (DIP/BioGRID/HPRD) [PMID 10601333, 11713266, 21072240, 33961781, 35271311]; DDX23 (BioGRID) [PMID 33961781, 34079125, 35271311]; DDX39A (BioGRID) [PMID 35271311]; DDX39B (BioGRID) [PMID 35271311, 35831314]; DDX41 (IntAct/BioGRID) [PMID 25920683, 35271311]; DDX42 (BioGRID) [PMID 35271311]; DDX46 (BioGRID) [PMID 35831314]; DDX5 (BioGRID) [PMID 35271311].
SNRPB interacts with DHX15 (BioGRID/HPRD) [PMID 12234937, 35271311, 35831314]; DHX16 (IntAct) [PMID 33509932]; DHX35 (BioGRID) [PMID 33961781]; DHX8 (IntAct/BioGRID) [PMID 28502770, 35271311]; DHX9 (BioGRID/HPRD) [PMID 11149922, 35271311, 35831314]; DIDO1 (BioGRID) [PMID 35271311]; DMRTB1 (BioGRID) [PMID 34133714]; DNAJC8 (BioGRID/HPRD) [PMID 12234937, 35271311, 35831314]; DPP8 (BioGRID) [PMID 33961781]; DPP9 (IntAct) [PMID 32814053]; DYNC1H1 (IntAct/BioGRID) [PMID 17353931]; EAPP (BioGRID) [PMID 28561026, 33961781, 35271311]; EFTUD2 (IntAct/BioGRID/HPRD) [PMID 12403470, 17353931, 28502770, 33509932, 33961781, 35271311]; EIF4A3 (IntAct/BioGRID) [PMID 23084401, 28502770, 35271311]; ELAVL1 (BioGRID) [PMID 35271311]; EPB41L3 (IntAct/BioGRID) [PMID 24366813, 33961781]; ERG28 (IntAct/BioGRID/HPRD) [PMID 16169070]; ERH (BioGRID) [PMID 35271311]; ESR2 (BioGRID) [PMID 29509190]; EWSR1 (BioGRID) [PMID 29884807]; EXOSC8 (IntAct/BioGRID) [PMID 21516116, 32296183, 34133714]; FAM168B (IntAct/BioGRID) [PMID 32296183]; FANCD2 (BioGRID) [PMID 31180492]; FARP1 (BioGRID) [PMID 33961781]; FASN (BioGRID) [PMID 35831314].
SNRPB interacts with FBXW10 (HPRD) [PMID 12065586]; FHL3 (IntAct/BioGRID) [PMID 32296183]; FLNA (BioGRID) [PMID 35831314]; FN1 (IntAct/BioGRID) [PMID 19738201]; FNBP4 (BioGRID) [PMID 11604498]; FUBP1 (IntAct/BioGRID) [PMID 32296183]; FUS (IntAct/BioGRID) [PMID 27460707, 29884807]; FZR1 (BioGRID) [PMID 33306668]; GABARAP (IntAct) [PMID 20562859]; GABARAPL1 (IntAct) [PMID 20562859]; GABARAPL2 (IntAct) [PMID 20562859]; GCFC2 (BioGRID) [PMID 33961781]; GEMIN2 (DIP/BioGRID/HPRD) [PMID 11522829, 11713266, 26828962, 33961781, 35271311]; GEMIN4 (IntAct/BioGRID/HPRD) [PMID 10725331, 11713266, 17353931, 33961781, 35271311]; GEMIN5 (IntAct/BioGRID/HPRD) [PMID 11714716, 33961781, 35271311, 35831314]; GEMIN6 (BIND/IntAct/DIP/BioGRID) [PMID 11748230, 15939020, 33961781, 35271311]; GEMIN7 (BIND) [PMID 12065586]; GEMIN8 (BioGRID) [PMID 33961781, 35271311]; GIGYF1 (IntAct/BioGRID) [PMID 32296183]; GIGYF2 (IntAct/HPRD) [PMID 16120600]; GOLGA2 (IntAct/BioGRID) [PMID 25416956]; GPATCH1 (BioGRID) [PMID 33961781]; GPATCH11 (BioGRID) [PMID 33961781, 35271311]; GPKOW (IntAct) [PMID 33509932]; GRWD1 (BioGRID) [PMID 29991511].
SNRPB interacts with HBS1L (HPRD) [PMID 12234937]; HCFC1 (BioGRID) [PMID 12456665]; HDAC6 (BioGRID) [PMID 35676659]; HDLBP (BioGRID) [PMID 36244648]; HEXIM1 (BioGRID) [PMID 29845934]; HEY1 (BioGRID) [PMID 27129302]; HIGD1A (IntAct) [PMID 17353931]; HMG20B (BioGRID) [PMID 35831314]; HNRNPA0 (BioGRID) [PMID 35271311]; HNRNPA1 (BioGRID) [PMID 35271311]; HNRNPA2B1 (BioGRID) [PMID 35271311]; HNRNPA3 (BioGRID) [PMID 35271311]; HNRNPAB (BioGRID) [PMID 35271311]; HNRNPC (BioGRID) [PMID 35271311]; HNRNPD (BioGRID) [PMID 35271311]; HNRNPDL (BioGRID) [PMID 35271311]; HNRNPH1 (IntAct/BioGRID) [PMID 32296183]; HNRNPL (BioGRID) [PMID 35271311]; HNRNPM (BioGRID) [PMID 35271311]; HNRNPR (BioGRID) [PMID 35271311]; HNRNPU (BioGRID) [PMID 35271311]; HNRNPUL2 (BioGRID) [PMID 35271311]; HOXA1 (IntAct/BioGRID) [PMID 32296183]; HSPA5 (BioGRID) [PMID 35831314, 36042349]; HSPA8 (BioGRID) [PMID 32687490].
SNRPB interacts with HSPD1 (BioGRID/HPRD) [PMID 12234937, 35831314]; HTATSF1 (IntAct/BioGRID) [PMID 17353931, 33961781, 35271311]; HUWE1 (BioGRID) [PMID 25147182]; ICAM1 (BioGRID) [PMID 23463506]; IFIT1 (IntAct/BioGRID) [PMID 21642987]; IFIT2 (IntAct/BioGRID) [PMID 21642987]; IFIT3 (IntAct/BioGRID) [PMID 21642987]; IFITM3 (HPRD) [PMID 12234937]; IGF2BP1 (BioGRID) [PMID 35271311]; IGF2BP3 (BioGRID) [PMID 35031058, 35271311]; IGSF8 (BioGRID) [PMID 23463506]; IK (BioGRID) [PMID 35271311]; IKZF1 (BioGRID) [PMID 35583604]; IKZF3 (BioGRID) [PMID 35583604]; IL7R (BioGRID) [PMID 23151878]; ILF2 (BioGRID) [PMID 35271311]; ILF3 (BioGRID) [PMID 35271311]; INCA1 (IntAct/BioGRID) [PMID 32296183]; ISY1 (BioGRID) [PMID 35271311]; ITFG1 (BioGRID) [PMID 25437307]; JUN (IntAct) [PMID 25609649]; KHDRBS1 (BioGRID) [PMID 35271311]; KHK (IntAct/BioGRID) [PMID 17353931]; KIF14 (BioGRID) [PMID 31586073]; KIF20A (BioGRID) [PMID 31586073].
SNRPB interacts with KIF23 (BioGRID) [PMID 31586073]; KIN (BioGRID) [PMID 35271311]; KRT31 (BioGRID) [PMID 34133714]; KRT34 (IntAct/BioGRID) [PMID 32296183]; KRT40 (IntAct/BioGRID) [PMID 25416956]; KRTAP19-1 (IntAct/BioGRID) [PMID 32296183]; KRTAP19-6 (IntAct/BioGRID) [PMID 32296183]; KRTAP6-1 (IntAct/BioGRID) [PMID 32296183]; KRTAP6-2 (IntAct/BioGRID) [PMID 32296183]; KRTAP6-3 (BioGRID) [PMID 32296183]; L1TD1 (IntAct) [PMID 25702638]; L3MBTL3 (IntAct/BioGRID) [PMID 25416956]; LARP7 (BioGRID) [PMID 29845934, 35271311]; LATS1 (BioGRID) [PMID 35941108]; LEO1 (BioGRID) [PMID 35271311]; LGALS1 (BioGRID/HPRD) [PMID 11522829]; LIN28A (IntAct/BioGRID) [PMID 24778252, 34816099]; LRRK2 (BioGRID) [PMID 31046837]; LSM1 (BioGRID) [PMID 29395067]; LSM10 (HPRD) [PMID 12975319]; LSM11 (BioGRID/HPRD) [PMID 12975319, 35271311]; LSM2 (IntAct/BioGRID) [PMID 22365833, 29395067, 32296183, 35271311]; LSM3 (BioGRID) [PMID 33961781]; LSM4 (BioGRID) [PMID 35271311]; LSM5 (BioGRID) [PMID 33961781].
SNRPB interacts with LSM6 (BioGRID) [PMID 33961781, 35271311]; LSM7 (BioGRID) [PMID 33961781, 35271311]; LSM8 (IntAct/BioGRID) [PMID 22365833, 33961781]; LUC7L3 (BioGRID) [PMID 35271311]; MACF1 (BioGRID) [PMID 35271311]; MAGI2 (IntAct/BioGRID) [PMID 32296183]; MAGOH (IntAct/BioGRID) [PMID 23084401, 35271311]; MAGOHB (IntAct) [PMID 28502770]; MAP1LC3B (IntAct) [PMID 20562859]; MAPK14 (IntAct/BioGRID) [PMID 31980649]; MBD3L1 (IntAct/BioGRID) [PMID 32296183]; MDC1 (BioGRID) [PMID 22990118]; MEPCE (BioGRID) [PMID 17643375, 24778252, 29845934, 33961781]; METTL14 (IntAct/BioGRID) [PMID 29507755]; METTL27 (IntAct) [PMID 32814053]; METTL3 (IntAct/BioGRID) [PMID 29507755]; MFAP1 (BioGRID) [PMID 35271311]; MINK1 (BioGRID) [PMID 32640226]; MRPS22 (BioGRID) [PMID 35271311]; MRPS9 (BioGRID) [PMID 35271311]; MT2A (IntAct) [PMID 32814053]; MYC (BioGRID) [PMID 35013218]; MYCN (BioGRID) [PMID 35013218]; NANOG (BioGRID) [PMID 26687479]; NCAPD2 (BioGRID) [PMID 35831314].
SNRPB interacts with NCBP1 (IntAct/BioGRID) [PMID 32960270, 35271311]; NCBP2 (IntAct/BioGRID) [PMID 32960270, 35271311]; NCBP3 (BioGRID) [PMID 35271311]; NCOA5 (BioGRID) [PMID 35271311]; NCS1 (BioGRID) [PMID 22863883]; NFKB1 (IntAct) [PMID 25609649]; NKAP (BioGRID) [PMID 35271311]; NKTR (BioGRID) [PMID 35271311]; NLRP3 (IntAct/BioGRID) [PMID 26496610]; NONO (HPRD) [PMID 12403470]; NOS2 (BioGRID) [PMID 23438482]; NR2C2 (BioGRID) [PMID 30463901]; NRG1 (HPRD) [PMID 12234937]; NUDCD2 (BioGRID) [PMID 32665550]; NUPR1 (BioGRID) [PMID 32780723]; OBSL1 (BioGRID) [PMID 24711643]; OIP5 (IntAct/BioGRID) [PMID 32296183]; OOEP (IntAct/BioGRID) [PMID 32296183]; P4HA1 (BioGRID) [PMID 35271311]; PABPN1 (BioGRID) [PMID 35271311]; PAF1 (BioGRID) [PMID 35271311]; PAN2 (BioGRID) [PMID 23398456]; PARD3B (BioGRID) [PMID 35271311]; PARP1 (BioGRID) [PMID 35013556]; PAXBP1 (BioGRID) [PMID 33961781, 35271311].
SNRPB interacts with PCNA (BioGRID) [PMID 35831314]; PCNP (BioGRID) [PMID 35271311]; PDCD7 (BioGRID) [PMID 33961781]; PFDN5 (IntAct/BioGRID) [PMID 32296183]; PHAX (BioGRID) [PMID 33961781]; PHB1 (BioGRID) [PMID 27025967]; PHF3 (BioGRID) [PMID 35271311]; PHF5A (IntAct/BioGRID/HPRD) [PMID 12234937, 33509932, 33961781, 35831314]; PLEKHB2 (IntAct/BioGRID) [PMID 32296183]; PLRG1 (IntAct/BioGRID) [PMID 28502770, 33509932, 35271311]; PNMA1 (IntAct/BioGRID) [PMID 25416956, 32296183]; PNN (BioGRID) [PMID 35271311]; POLDIP3 (BioGRID) [PMID 35271311]; POLR2A (BioGRID) [PMID 29884807, 35271311, 35831314]; POLR2B (BioGRID) [PMID 35271311]; POLR2C (BioGRID) [PMID 35271311]; POLR2E (BioGRID) [PMID 35271311]; POLR2J (BioGRID) [PMID 35271311]; POLR2K (BioGRID) [PMID 35271311]; POLR2L (BioGRID) [PMID 35271311]; PPIE (BioGRID) [PMID 35271311]; PPIG (BioGRID) [PMID 35271311]; PPIH (BioGRID) [PMID 35271311]; PPIL1 (IntAct/BioGRID) [PMID 28502770, 35271311]; PPIL2 (IntAct/BioGRID) [PMID 33509932, 35271311].
SNRPB interacts with PPP1R10 (BioGRID) [PMID 35271311]; PPP1R8 (BioGRID) [PMID 35271311]; PPP4R3A (BioGRID) [PMID 35271311]; PPWD1 (BioGRID) [PMID 35271311]; PQBP1 (BioGRID) [PMID 35271311]; PRAME (BioGRID) [PMID 22912744]; PRC1 (BioGRID) [PMID 31586073]; PRKAB2 (IntAct) [PMID 24625528]; PRKN (BioGRID) [PMID 32929329, 35256949]; PRKRIP1 (IntAct/BioGRID) [PMID 28502770, 35831314]; PRMT1 (BioGRID) [PMID 34728620, 35831314]; PRMT5 (IntAct/BioGRID/HPRD) [PMID 11713266, 11720283, 17709427, 18984161, 33961781, 35271311 and 1 more]; PRMT7 (BioGRID) [PMID 17709427]; PRP4K (IntAct/BioGRID) [PMID 23602568, 35271311]; PRPF19 (IntAct/BioGRID) [PMID 28502770, 35271311]; PRPF3 (IntAct/BioGRID) [PMID 28514442, 33961781, 35271311]; PRPF31 (IntAct/BioGRID) [PMID 27173435, 33961781, 35271311, 35831314]; PRPF4 (BioGRID) [PMID 33961781, 35271311]; PRPF40A (BioGRID) [PMID 35271311]; PRPF6 (IntAct/BioGRID) [PMID 17353931, 33961781, 35271311]; PRPF8 (IntAct/BioGRID) [PMID 17353931, 28502770, 28515276, 33509932, 33961781, 34079125 and 2 more]; PRPS2 (BioGRID) [PMID 35271311]; PRR20A (BioGRID) [PMID 32296183]; PRR20B (BioGRID) [PMID 32296183]; PRR20C (BioGRID) [PMID 32296183].
SNRPB interacts with PRR20D (IntAct/BioGRID) [PMID 32296183]; PRR20E (BioGRID) [PMID 32296183]; PRR22 (BioGRID) [PMID 32296183]; PSMA3 (IntAct/BioGRID/HPRD) [PMID 16169070, 25416956]; PSMD3 (BioGRID) [PMID 35831314]; PTCD3 (BioGRID) [PMID 35271311]; PUF60 (BioGRID) [PMID 35831314]; RAB5A (IntAct/BioGRID) [PMID 31980649]; RAD51 (BioGRID) [PMID 34768043]; RAF1 (BioGRID) [PMID 36244648]; RALY (BioGRID) [PMID 35271311]; RANBP3 (BioGRID) [PMID 35831314]; RBBP6 (BioGRID) [PMID 35271311]; RBM12 (BioGRID) [PMID 34133714]; RBM17 (BioGRID/HPRD) [PMID 12234937, 35831314]; RBM22 (IntAct/BioGRID) [PMID 28502770, 35271311]; RBM25 (BioGRID) [PMID 35271311]; RBM39 (BioGRID) [PMID 28302793]; RBM42 (BioGRID) [PMID 35271311]; RBM48 (IntAct) [PMID 33509932]; RBM8A (IntAct/BioGRID) [PMID 28502770, 35271311]; RBMX (BioGRID) [PMID 35271311]; RBMX2 (IntAct) [PMID 33509932]; RBPMS (IntAct/BioGRID) [PMID 25416956, 34133714]; RECQL4 (BioGRID) [PMID 29229926].
SNRPB interacts with RFX6 (IntAct/BioGRID) [PMID 21516116, 25416956, 32296183]; RIGI (BioGRID) [PMID 32513696]; RIOK1 (BioGRID) [PMID 21081503, 33961781, 35271311]; RNF113A (IntAct) [PMID 33509932]; RNPC3 (BioGRID) [PMID 33961781, 35271311]; RNPS1 (BioGRID) [PMID 35271311]; RPA1 (BioGRID) [PMID 24332808]; RPA2 (BioGRID) [PMID 24332808]; RPA3 (BioGRID) [PMID 24332808]; RPRD1B (BioGRID) [PMID 35271311]; RPRD2 (BioGRID) [PMID 35271311]; RPS6KB2 (BioGRID) [PMID 25324306]; RSRC1 (BioGRID) [PMID 35271311]; SAFB (BioGRID) [PMID 35271311]; SAFB2 (BioGRID) [PMID 35271311]; SAP18 (BioGRID) [PMID 35271311]; SART1 (BioGRID) [PMID 33961781, 35271311]; SART3 (IntAct/BioGRID) [PMID 17353931, 33961781, 35271311]; SCAF11 (BioGRID) [PMID 35271311]; SCAF4 (BioGRID) [PMID 35271311]; SCARB2 (IntAct/BioGRID) [PMID 30833792]; SCNM1 (IntAct) [PMID 33509932]; SERTAD3 (IntAct/BioGRID) [PMID 32296183]; SETD2 (BioGRID) [PMID 35271311]; SF1 (IntAct) [PMID 26420826].
SNRPB interacts with SF3A1 (BioGRID/HPRD) [PMID 12234937, 33961781, 35271311, 35831314]; SF3A2 (IntAct/BioGRID/HPRD) [PMID 12234937, 17332742, 33961781, 35271311, 35831314]; SF3A3 (BioGRID) [PMID 22863883, 33961781, 35271311, 35831314]; SF3B1 (IntAct/BioGRID/HPRD) [PMID 12234937, 33509932, 33961781, 35271311, 35831314]; SF3B2 (IntAct/BioGRID) [PMID 33509932, 33961781, 35271311, 35831314]; SF3B3 (IntAct/BioGRID/HPRD) [PMID 12234937, 33509932, 33961781, 35271311, 35831314]; SF3B4 (IntAct/BioGRID/HPRD) [PMID 12234937, 33509932, 33961781, 35271311, 35831314]; SF3B5 (IntAct/BioGRID/HPRD) [PMID 12234937, 33509932, 33961781, 35271311, 35831314]; SF3B6 (IntAct/BioGRID/HPRD) [PMID 12234937, 33509932, 35271311, 35831314]; SFPQ (HPRD) [PMID 12403470]; SKAP2 (BioGRID) [PMID 33961781]; SKIC2 (BIND/IntAct/BioGRID/HPRD) [PMID 15231747]; SKIC8 (BioGRID) [PMID 35271311]; SLC4A1AP (BioGRID) [PMID 33961781, 35271311]; SLC7A6OS (BioGRID) [PMID 28561026]; SLU7 (IntAct) [PMID 28502770]; SMN1 (BIND/IntAct/DIP/BioGRID/HPRD) [PMID 9323129, 10556282, 11522829, 11713266, 11720283, 12975319 and 7 more]; SMN2 (BIND/IntAct/DIP/BioGRID/HPRD) [PMID 9323129, 10556282, 11522829, 11713266, 11720283, 12975319 and 7 more]; SMNDC1 (IntAct/BioGRID/HPRD) [PMID 12234937, 15494309, 35271311, 35831314]; SMU1 (BioGRID) [PMID 35271311]; SMURF1 (BioGRID) [PMID 23184937]; SNAI1 (BioGRID) [PMID 29331416]; SNCA (BioGRID) [PMID 36634849]; SNIP1 (IntAct/BioGRID) [PMID 30404004, 33509932]; SNRNP200 (IntAct/BioGRID/HPRD) [PMID 12403470, 17353931, 22939629, 28502770, 33509932, 33961781 and 1 more].
SNRPB interacts with SNRNP25 (BioGRID) [PMID 35271311]; SNRNP35 (BioGRID) [PMID 35271311]; SNRNP40 (IntAct/BioGRID) [PMID 28502770, 33509932, 33961781, 35271311]; SNRNP48 (BioGRID) [PMID 33961781, 35271311]; SNRNP70 (IntAct/DIP/BioGRID) [PMID 19325628, 26828962, 28514442, 33961781, 35271311, 35831314]; SNRPA (BioGRID) [PMID 33961781, 35271311, 35831314]; SNRPA1 (IntAct/BioGRID/HPRD) [PMID 12234937, 26186194, 28502770, 28514442, 33961781, 35271311 and 1 more]; SNRPB2 (IntAct/BioGRID/HPRD) [PMID 12234937, 28502770, 33961781, 35271311, 35831314]; SNRPC (IntAct/DIP/BioGRID) [PMID 19325628, 22939629, 29884807, 33961781, 35271311]; SNRPD1 (IntAct/DIP/BioGRID/HPRD) [PMID 11522829, 12234937, 12975319, 18984161, 19325628, 21516107 and 7 more]; SNRPD2 (IntAct/DIP/BioGRID/HPRD) [PMID 12234937, 18984161, 19325628, 21516107, 22939629, 26828962 and 5 more]; SNRPD3 (BIND/IntAct/DIP/BioGRID/HPRD) [PMID 10025403, 10322216, 12234937, 18984161, 19325628, 21516107 and 9 more]; SNRPE (IntAct/DIP/BioGRID/HPRD) [PMID 12234937, 18984161, 19325628, 21516107, 22939629, 26828962 and 6 more]; SNRPF (IntAct/DIP/BioGRID) [PMID 18984161, 19325628, 21516107, 26828962, 28502770, 28514442 and 3 more]; SNRPG (IntAct/DIP/BioGRID/HPRD) [PMID 12234937, 18984161, 19325628, 21516107, 26828962, 28502770 and 3 more]; SNRPGP15 (IntAct) [PMID 28514442]; SNRPN (BioGRID/HPRD) [PMID 11713266, 33961781]; SNU13 (BioGRID) [PMID 35271311]; SNUPN (BioGRID) [PMID 12095920, 33961781]; SNW1 (IntAct/BioGRID) [PMID 28502770, 33509932, 35271311]; SON (BioGRID) [PMID 35271311]; SOX2 (BioGRID) [PMID 34732716]; SP3 (IntAct/BioGRID) [PMID 32296183]; SPAG8 (IntAct/BioGRID) [PMID 32296183]; SREK1 (HPRD) [PMID 12403470].
SNRPB interacts with SRPK1 (BioGRID) [PMID 35271311]; SRPK2 (IntAct/BioGRID) [PMID 23602568]; SRPK3 (IntAct/BioGRID) [PMID 23602568]; SRRM1 (IntAct/BioGRID) [PMID 16159877, 33509932, 35271311]; SRRM2 (IntAct/BioGRID) [PMID 28502770, 33509932, 35271311]; SRRT (BioGRID) [PMID 35271311]; SRSF1 (BioGRID/HPRD) [PMID 12234937, 35271311, 35831314]; SRSF4 (BioGRID) [PMID 35271311]; SRSF7 (BioGRID) [PMID 35831314]; SRSF9 (BioGRID) [PMID 35271311]; SS18L1 (IntAct/BioGRID) [PMID 21516116, 25416956]; SSB (BioGRID) [PMID 35271311]; STAU1 (BioGRID) [PMID 35271311]; STRAP (IntAct/BioGRID/HPRD) [PMID 15848170, 35271311, 35831314]; STXBP2 (HPRD) [PMID 11748230]; SUGP1 (BioGRID) [PMID 35271311]; SUPT5H (BioGRID) [PMID 35271311]; SUPT6H (BioGRID) [PMID 35271311]; SWSAP1 (IntAct) [PMID 31665741]; SYF2 (IntAct/BioGRID) [PMID 28502770, 35271311]; SYMPK (BioGRID) [PMID 35271311]; SYNCRIP (BioGRID) [PMID 35271311]; TAF15 (BioGRID) [PMID 29884807, 35271311]; TBRG1 (IntAct/BioGRID) [PMID 30021884]; TCERG1 (BioGRID) [PMID 35271311].
SNRPB interacts with TFIP11 (IntAct/BioGRID) [PMID 25416956, 32296183, 33961781, 34133714, 35271311]; TGS1 (BioGRID) [PMID 33961781, 35271311]; THAP3 (IntAct) [PMID 32814053]; THOC1 (BioGRID) [PMID 35271311]; THOC5 (BioGRID) [PMID 35271311]; THOC6 (BioGRID) [PMID 35271311]; THOC7 (BioGRID) [PMID 35271311]; THRAP3 (BioGRID) [PMID 35271311]; TLN1 (BioGRID) [PMID 35831314]; TOE1 (BioGRID) [PMID 33961781, 35271311]; TOP3B (BioGRID/HPRD) [PMID 11549288]; TOX4 (BioGRID) [PMID 35271311]; TRA2B (BioGRID) [PMID 35271311]; TRAF4 (IntAct/BioGRID) [PMID 32296183]; TRAP1 (BioGRID/HPRD) [PMID 12234937, 35831314]; TRIM23 (IntAct/BioGRID) [PMID 25416956]; TRIM25 (BioGRID) [PMID 29117863]; TRIM28 (BioGRID) [PMID 32068487]; TRIM67 (BioGRID) [PMID 36215168]; TSSC4 (BioGRID) [PMID 28561026, 33961781]; TTC33 (BioGRID) [PMID 35271311]; TUT1 (BioGRID) [PMID 33961781]; TXNL4A (BioGRID) [PMID 33961781, 35271311]; U2AF2 (BioGRID/HPRD) [PMID 12403470, 35831314]; U2SURP (BioGRID/HPRD) [PMID 12234937, 33961781, 35831314].
SNRPB interacts with UBE2A (BioGRID) [PMID 28031328]; UBE2M (BioGRID) [PMID 28581483]; UBQLN2 (IntAct/BioGRID) [PMID 32296183]; UBXN11 (IntAct/BioGRID) [PMID 32296183]; UFL1 (BioGRID) [PMID 32807901]; UPF1 (BioGRID) [PMID 18362360]; USP39 (BioGRID) [PMID 35271311]; USP54 (IntAct/BioGRID) [PMID 32296183]; USP9X (BioGRID) [PMID 23112048]; VCL (BIND) [PMID 15163412]; VIRMA (BioGRID) [PMID 29507755]; WBP4 (IntAct/BioGRID/HPRD) [PMID 9724750, 11604498, 28838205, 33961781]; WDR5 (BioGRID) [PMID 33022573]; WDR77 (IntAct/BioGRID/HPRD) [PMID 11756452, 28977470, 33961781, 35271311, 35831314]; WDR82 (BioGRID) [PMID 35271311]; WWP2 (IntAct/BioGRID) [PMID 32296183]; XAB2 (IntAct/BioGRID) [PMID 28502770, 33961781, 35271311]; YAP1 (BioGRID) [PMID 25796446]; YBX1 (IntAct/BioGRID) [PMID 23986595, 35831314]; YES1 (IntAct/BioGRID) [PMID 31980649]; YLPM1 (BioGRID) [PMID 35271311]; YTHDC1 (BioGRID) [PMID 35271311]; ZBTB2 (BioGRID) [PMID 33301849]; ZC3H11A (BioGRID) [PMID 35271311]; ZC3H14 (BioGRID) [PMID 35271311].
SNRPB interacts with ZC3H18 (IntAct/BioGRID) [PMID 29298432, 35271311]; ZC3H4 (BioGRID) [PMID 35271311]; ZCCHC8 (BioGRID) [PMID 35271311]; ZCRB1 (BioGRID) [PMID 33961781, 35271311]; ZFR (BioGRID) [PMID 35271311]; ZGPAT (BioGRID) [PMID 28878014, 33961781]; ZMAT2 (BioGRID) [PMID 35271311]; ZNF143 (IntAct/BioGRID) [PMID 32296183]; ZNF318 (BioGRID) [PMID 35271311]; ZNF326 (BioGRID) [PMID 35271311]; ZNF638 (BioGRID) [PMID 35271311]; ZNF830 (BioGRID) [PMID 35271311]; ZRSR2 (BioGRID) [PMID 33961781, 35271311].
SNRPB is in a complex with ACIN1 (CORUM) [PMID 12226669]; ALYREF (CORUM) [PMID 11991638, 12226669]; AQR (CORUM) [PMID 11991638, 12226669]; BCAS2 (CORUM) [PMID 12226669]; BUD13 (IntAct/CORUM) [PMID 12226669, 14681455, 30765414, 31744343]; BUD31 (CORUM) [PMID 12226669]; CACTIN (CORUM) [PMID 11991638, 12226669]; CD2BP2 (CORUM) [PMID 12226669]; CDC40 (CORUM) [PMID 11991638, 12226669]; CDC5L (CORUM) [PMID 11991638, 12226669]; CDK12 (CORUM) [PMID 12226669]; CFAP20 (CORUM) [PMID 12226669]; CHERP (CORUM) [PMID 12234937]; CIRBP (CORUM) [PMID 12226669]; CLNS1A (CORUM) [PMID 11713266]; CPSF6 (CORUM) [PMID 12226669]; CRNKL1 (CORUM) [PMID 11991638, 12226669]; CTNNBL1 (CORUM) [PMID 12226669]; CWC15 (CORUM) [PMID 11991638, 12226669]; CWC22 (CORUM) [PMID 11991638, 12226669]; CWC27 (CORUM) [PMID 11991638]; DDX17 (CORUM) [PMID 12226669]; DDX20 (CORUM) [PMID 10601333, 11149922, 11713266, 11748230, 15494309, 17178713]; DDX23 (IntAct/CORUM) [PMID 11991638, 12226669, 14681455, 26912367, 30765414, 30975767]; DDX39B (CORUM) [PMID 12226669].
SNRPB is in a complex with DDX3X (CORUM) [PMID 12226669]; DDX41 (CORUM) [PMID 11991638, 12226669]; DDX46 (IntAct/CORUM) [PMID 12226669, 12234937, 14681455, 30765414, 31744343]; DDX5 (CORUM) [PMID 11991638, 12226669]; DHX15 (CORUM) [PMID 12226669, 12234937, 15146077]; DHX16 (CORUM) [PMID 12226669]; DHX35 (CORUM) [PMID 11991638]; DHX38 (CORUM) [PMID 11991638, 12226669]; DHX8 (CORUM) [PMID 11991638, 12226669]; DHX9 (CORUM) [PMID 11149922, 12226669]; DNAJC8 (CORUM) [PMID 12226669, 12234937]; EFTUD2 (IntAct/CORUM) [PMID 11991638, 12226669, 14681455, 26912367, 30765414, 30975767]; EIF4A3 (CORUM) [PMID 11991638, 12226669]; ESS2 (CORUM) [PMID 11991638, 12226669]; FRG1 (CORUM) [PMID 11991638]; GEMIN2 (CORUM) [PMID 9323129, 10601333, 11149922, 11713266, 11748230, 15494309 and 1 more]; GEMIN4 (CORUM) [PMID 11149922, 11713266, 11748230, 15494309, 17178713]; GEMIN5 (CORUM) [PMID 11748230, 15494309, 17178713]; GEMIN6 (CORUM) [PMID 11748230, 15494309, 17178713]; GEMIN7 (CORUM) [PMID 11748230, 15494309, 17178713]; GEMIN8 (CORUM) [PMID 17178713]; GPATCH1 (CORUM) [PMID 11991638]; GTF2B (CORUM) [PMID 11149922]; HMG20B (CORUM) [PMID 12234937]; HNRNPA1 (CORUM) [PMID 11991638].
SNRPB is in a complex with HNRNPA2B1 (CORUM) [PMID 11991638]; HNRNPA3 (CORUM) [PMID 11991638]; HNRNPC (CORUM) [PMID 11991638]; HNRNPF (CORUM) [PMID 11991638]; HNRNPH1 (CORUM) [PMID 11991638]; HNRNPK (CORUM) [PMID 11991638]; HNRNPM (CORUM) [PMID 11991638]; HNRNPR (CORUM) [PMID 11991638]; HNRNPU (CORUM) [PMID 11991638]; HSPD1 (CORUM) [PMID 12234937]; HTATSF1 (IntAct/CORUM) [PMID 12226669, 14681455, 30765414, 31744343]; IGF2BP3 (CORUM) [PMID 12226669]; IK (CORUM) [PMID 12226669]; ISY1 (CORUM) [PMID 11991638, 12226669]; LSM10 (IntAct/CORUM) [PMID 12975319, 14681455, 15526162, 31819999, 32029631]; LSM11 (IntAct/CORUM) [PMID 12975319, 14681455, 15526162, 31819999, 32029631]; LSM2 (IntAct/CORUM) [PMID 11991638, 12226669, 14681455, 26912367, 30765414, 30975767]; LSM3 (IntAct/CORUM) [PMID 11991638, 12226669, 14681455, 26912367, 30765414, 30975767]; LSM4 (IntAct/CORUM) [PMID 12226669, 14681455, 26912367, 30765414, 30975767]; LSM5 (IntAct) [PMID 14681455, 26912367, 30765414, 30975767]; LSM6 (IntAct/CORUM) [PMID 12226669, 14681455, 26912367, 30765414, 30975767]; LSM7 (IntAct/CORUM) [PMID 12226669, 14681455, 26912367, 30765414, 30975767]; LSM8 (IntAct) [PMID 14681455, 26912367, 30765414, 30975767]; LUC7L3 (CORUM) [PMID 12226669]; MAGOH (CORUM) [PMID 11991638, 12226669].
SNRPB is in a complex with MFAP1 (CORUM) [PMID 12226669]; MOV10 (CORUM) [PMID 12226669]; MTREX (CORUM) [PMID 11991638, 12226669]; NCBP1 (CORUM) [PMID 12226669]; NCBP2 (CORUM) [PMID 12226669]; NUDT21 (CORUM) [PMID 12226669]; PABPC1 (CORUM) [PMID 11991638, 12226669]; PAXBP1 (CORUM) [PMID 12226669]; PDCD7 (CORUM) [PMID 15146077]; PHF5A (IntAct/CORUM) [PMID 12234937, 14681455, 30765414, 31744343]; PLRG1 (CORUM) [PMID 11991638, 12226669]; PNN (CORUM) [PMID 11991638]; POLR2A (CORUM) [PMID 11149922]; PPIE (CORUM) [PMID 11991638, 12226669]; PPIH (CORUM) [PMID 12226669]; PPIL1 (CORUM) [PMID 11991638, 12226669]; PPIL2 (CORUM) [PMID 12226669]; PPIL3 (CORUM) [PMID 11991638, 12226669]; PPM1G (CORUM) [PMID 12226669]; PPWD1 (CORUM) [PMID 11991638, 12226669]; PRKRIP1 (CORUM) [PMID 15146077]; PRMT5 (CORUM) [PMID 11713266]; PRP4K (CORUM) [PMID 11991638, 12226669]; PRPF18 (CORUM) [PMID 12226669]; PRPF19 (CORUM) [PMID 11991638, 12226669].
SNRPB is in a complex with PRPF3 (CORUM) [PMID 12226669]; PRPF31 (IntAct/CORUM) [PMID 12226669, 14681455, 26912367, 30765414, 30975767]; PRPF4 (IntAct/CORUM) [PMID 12226669, 14681455, 26912367, 30765414, 30975767]; PRPF40A (CORUM) [PMID 12226669]; PRPF6 (IntAct/CORUM) [PMID 11991638, 12226669, 14681455, 26912367, 30765414, 30975767]; PRPF8 (IntAct/CORUM) [PMID 11991638, 12226669, 14681455, 15146077, 26912367, 30765414 and 1 more]; PUF60 (CORUM) [PMID 12226669, 12234937]; RALY (CORUM) [PMID 11991638]; RBM15 (CORUM) [PMID 12226669]; RBM17 (CORUM) [PMID 12226669, 12234937]; RBM22 (CORUM) [PMID 11991638, 12226669]; RBM25 (CORUM) [PMID 12226669]; RBM39 (CORUM) [PMID 12226669]; RBM42 (IntAct) [PMID 14681455, 26912367, 30765414, 30975767]; RBM8A (CORUM) [PMID 11991638, 12226669]; RBMX (CORUM) [PMID 11991638]; RBMX2 (IntAct) [PMID 14681455, 30765414, 31744343]; RNPC3 (CORUM) [PMID 15146077]; RNPS1 (CORUM) [PMID 12226669]; SART1 (IntAct/CORUM) [PMID 11991638, 12226669, 14681455, 26912367, 30765414, 30975767]; SF1 (CORUM) [PMID 12226669]; SF3A1 (IntAct/CORUM) [PMID 11991638, 12226669, 12234937, 14681455, 30765414, 31744343]; SF3A2 (IntAct/CORUM) [PMID 11991638, 12226669, 12234937, 14681455, 30765414, 31744343]; SF3A3 (IntAct/CORUM) [PMID 11991638, 12226669, 12234937, 14681455, 30765414, 31744343]; SF3B1 (IntAct/CORUM) [PMID 11991638, 12226669, 12234937, 14681455, 15146077, 30765414 and 1 more].
SNRPB is in a complex with SF3B2 (IntAct/CORUM) [PMID 11991638, 12226669, 12234937, 14681455, 15146077, 30765414 and 1 more]; SF3B3 (IntAct/CORUM) [PMID 11991638, 12226669, 12234937, 14681455, 15146077, 30765414 and 1 more]; SF3B4 (IntAct/CORUM) [PMID 12226669, 12234937, 14681455, 15146077, 30765414, 31744343]; SF3B5 (IntAct/CORUM) [PMID 12234937, 14681455, 15146077, 30765414, 31744343]; SF3B6 (IntAct/CORUM) [PMID 12226669, 12234937, 14681455, 15146077, 30765414, 31744343]; SLU7 (CORUM) [PMID 11991638, 12226669]; SMN1 (CORUM) [PMID 9323129, 10601333, 11713266, 15494309, 17178713]; SMN2 (CORUM) [PMID 9323129, 10601333, 11713266, 15494309, 17178713]; SMNDC1 (CORUM) [PMID 12226669, 12234937]; SMU1 (CORUM) [PMID 12226669]; SNIP1 (IntAct) [PMID 14681455, 30765414, 31744343]; SNRNP200 (IntAct/CORUM) [PMID 11991638, 12226669, 14681455, 26912367, 30765414, 30975767]; SNRNP25 (CORUM) [PMID 15146077]; SNRNP27 (IntAct/CORUM) [PMID 12226669, 14681455, 26912367, 30765414, 30975767]; SNRNP35 (CORUM) [PMID 15146077]; SNRNP40 (IntAct/CORUM) [PMID 11991638, 12226669, 14681455, 26912367, 30765414, 30975767]; SNRNP48 (CORUM) [PMID 15146077]; SNRNP70 (IntAct/CORUM) [PMID 12226669, 14681455, 21113136, 30765414, 33677607]; SNRPA (IntAct/CORUM) [PMID 11748230, 12226669, 14681455, 15494309, 21113136, 26912367 and 3 more]; SNRPA1 (IntAct/CORUM) [PMID 11991638, 12226669, 12234937, 14681455, 30765414, 31744343]; SNRPB2 (IntAct/CORUM) [PMID 11149922, 11991638, 12226669, 12234937, 14681455, 30765414 and 1 more]; SNRPC (IntAct/CORUM) [PMID 12226669, 14681455, 21113136, 30765414, 33677607]; SNRPD1 (IntAct/CORUM) [PMID 9323129, 10601333, 11713266, 11748230, 11991638, 12226669 and 11 more]; SNRPD2 (IntAct/CORUM) [PMID 9323129, 10601333, 11713266, 11748230, 11991638, 12226669 and 11 more]; SNRPD3 (IntAct/CORUM) [PMID 9323129, 10601333, 11713266, 11748230, 11991638, 12226669 and 15 more].
SNRPB is in a complex with SNRPE (IntAct/CORUM) [PMID 9323129, 10601333, 11713266, 11748230, 11991638, 12226669 and 15 more]; SNRPF (IntAct/CORUM) [PMID 10601333, 11713266, 11748230, 11991638, 12226669, 12234937 and 14 more]; SNRPG (IntAct/CORUM) [PMID 10601333, 11713266, 11748230, 11991638, 12226669, 12234937 and 14 more]; SNRPN (CORUM) [PMID 11149922, 11748230]; SNU13 (IntAct/CORUM) [PMID 12226669, 14681455, 26912367, 30765414, 30975767]; SNW1 (CORUM) [PMID 11991638, 12226669]; SPEN (CORUM) [PMID 12226669]; SRRM1 (CORUM) [PMID 11991638, 12226669]; SRRM2 (CORUM) [PMID 11991638, 12226669]; SRRT (CORUM) [PMID 12226669]; SRSF1 (CORUM) [PMID 11991638, 12226669, 12234937]; SRSF11 (CORUM) [PMID 12226669]; SRSF2 (CORUM) [PMID 12226669]; SRSF3 (CORUM) [PMID 12226669]; SRSF4 (CORUM) [PMID 12226669]; SRSF5 (CORUM) [PMID 12226669]; SRSF6 (CORUM) [PMID 12226669]; SRSF7 (CORUM) [PMID 12226669, 15146077]; SRSF9 (CORUM) [PMID 12226669]; STRAP (CORUM) [PMID 15494309, 17178713]; SYF2 (CORUM) [PMID 11991638, 12226669]; SYNCRIP (CORUM) [PMID 11991638]; TBP (CORUM) [PMID 11149922]; TCERG1 (CORUM) [PMID 12226669]; TFIP11 (CORUM) [PMID 11991638, 12226669].
SNRPB is in a complex with THOC1 (CORUM) [PMID 12226669]; THOC2 (CORUM) [PMID 12226669]; THOC3 (CORUM) [PMID 12226669]; THOC5 (CORUM) [PMID 12226669]; THOC6 (CORUM) [PMID 12226669]; THOC7 (CORUM) [PMID 12226669]; TOE1 (CORUM) [PMID 15146077]; TRA2B (CORUM) [PMID 12226669]; TRAP1 (CORUM) [PMID 12234937]; TRIR (CORUM) [PMID 12226669]; TXNL4A (IntAct/CORUM) [PMID 12226669, 14681455, 26912367, 30765414, 30975767]; U2AF1 (CORUM) [PMID 11991638, 12226669, 12234937]; U2AF2 (CORUM) [PMID 12226669, 12234937]; U2SURP (CORUM) [PMID 12226669, 12234937]; USP39 (IntAct/CORUM) [PMID 12226669, 14681455, 26912367, 30765414, 30975767]; VIRMA (CORUM) [PMID 12226669]; WBP11 (CORUM) [PMID 12226669]; WDR83 (CORUM) [PMID 11991638]; WTAP (CORUM) [PMID 12226669]; XAB2 (CORUM) [PMID 11991638, 12226669]; YBX1 (CORUM) [PMID 15146077]; ZCCHC8 (CORUM) [PMID 11991638]; ZCRB1 (CORUM) [PMID 15146077]; ZMAT5 (CORUM) [PMID 15146077]; ZNF207 (CORUM) [PMID 12226669].
SNRPB is in a complex with ZRSR2 (CORUM) [PMID 15146077].